# mmu-miR-3083b-5p

Organism: Mus musculus
Source: DIANA-TarBase v9

Targets supported by HITS-CLIP (16):
Kpna1 Spred1 Itgal Mapk14 Snu13 Rnft1 Rad54l2 Tln1 Skp2 Bcl7c Plagl2 Bach2 Eif3b Wnt9a Socs1 Syvn1
